Organism: Homo sapiens
Source: DGIdb

Targets (4):
- CTNNB1 (catenin beta 1): JAX-CKB
- PBRM1 (polybromo 1): JAX-CKB
- POLD1 (DNA polymerase delta 1, catalytic subunit): JAX-CKB
- POLE (DNA polymerase epsilon, catalytic subunit): JAX-CKB

Compound: unspecified CTLA4 antibody
